# specific language impairment

Organism: Xenopus tropicalis
Source: Alliance of Genome Resources disease annotations
Evidence codes: IEA electronic annotation

A language disorder characterized by difficulty in language acquisition despite otherwise normal development and in the absence of any obvious explanatory factors.

Associated genes (2):
- tm4sf20 (transmembrane 4 L six family member 20): implicated via orthology, IEA based on TM4SF20 (Hsa)
- cntnap2 (contactin associated protein 2): implicated via orthology, IEA based on CNTNAP2 (Hsa)

Identifier: DOID:0060244
Synonyms: specific language disorder; specific language disorders
Parent terms: is a Language Development Disorders
